EBV-induced lymphoproliferative disease due to PRKCD deficiency
Homo sapiens, Orphanet rare diseases and associated genes

Identifier: ORPHA:664711
Parent terms: is a Rare immune disease with inflammatory bowel disease; is a Inherited cancer-predisposing lymphoproliferative syndrome; is a Immune dysregulation disease with immunodeficiency associated with EBV susceptibility

Associated genes (1):
- PRKCD (protein kinase C delta): disease-causing germline mutation(s) (loss of function), PMID:23430113
